tetrahydrobiopterin biosynthetic process
Saccharomyces cerevisiae S288C, Gene Ontology annotations

The chemical reactions and pathways resulting in the formation of tetrahydrobiopterin, the reduced form of biopterin (2-amino-4-hydroxy-6-(1,2-dihydroxypropyl)-pteridine). It functions as a hydroxylation coenzyme, e.g. in the conversion of phenylalanine to tyrosine.

Identifier: GO:0006729
Synonyms: 5,6,7,8-tetrahydrobiopterin biosynthetic process; tetrahydrobiopterin anabolism; tetrahydrobiopterin biosynthesis; tetrahydrobiopterin formation; tetrahydrobiopterin synthesis
Parent terms: is a diol biosynthetic process; is a pteridine-containing compound biosynthetic process; is a tetrahydrobiopterin metabolic process
Aspect: biological process
Evidence codes: IBA biological aspect of ancestor; IEA electronic annotation

Genes annotated directly (2):
- MCO14 (4a-hydroxytetrahydrobiopterin dehydratase): involved in, IEA
- FOL2 (GTP cyclohydrolase I): involved in, IBA
